Relations of Homo sapiens H2BC1 in curated interaction databases, through Pathway Commons

H2BC1 interacts with ACTL6A (IntAct/BioGRID) [PMID 26186194, 28514442, 33961781]; ACTL6B (IntAct/BioGRID) [PMID 26186194, 28514442, 33961781]; ACTR6 (IntAct/BioGRID) [PMID 26186194, 28514442, 33961781]; AGRN (BioGRID) [PMID 29872149]; ANLN (BioGRID) [PMID 31586073]; ANP32B (BioGRID) [PMID 18039846]; ANP32E (IntAct/BioGRID) [PMID 26186194, 28514442, 33961781]; APLF (IntAct/BioGRID) [PMID 26186194, 28514442, 33961781]; APP (BioGRID) [PMID 21832049]; ARHGAP24 (BioGRID) [PMID 36168627]; ARID5B (IntAct/BioGRID) [PMID 26186194, 28514442, 33961781]; AURKB (BioGRID) [PMID 31586073]; BAHD1 (IntAct/BioGRID) [PMID 26186194, 28514442, 33961781]; BRD7 (IntAct) [PMID 12489984]; BRD8 (IntAct/BioGRID) [PMID 26186194, 28514442, 33961781]; C16orf87 (IntAct/BioGRID) [PMID 26186194, 28514442, 33961781]; CBX8 (IntAct/BioGRID) [PMID 21282530]; CCNA1 (BioGRID) [PMID 8565853]; CCNF (BioGRID) [PMID 36114006]; CD81 (BioGRID) [PMID 23463506]; CDK9 (BioGRID) [PMID 26209609]; CDYL (IntAct/BioGRID) [PMID 26186194, 28514442, 33961781]; CETN2 (IntAct/BioGRID) [PMID 26186194, 28514442, 33961781]; CFDP1 (IntAct/BioGRID) [PMID 26186194, 28514442, 33961781]; CHD1L (BioGRID) [PMID 26186194].
H2BC1 interacts with CHMP4B (BioGRID) [PMID 31586073]; CIT (BioGRID) [PMID 31586073]; COX15 (IntAct/BioGRID) [PMID 29128334]; CRAMP1 (IntAct/BioGRID) [PMID 26186194, 28514442, 33961781]; CREB1 (IntAct/BioGRID) [PMID 25609649]; CRY1 (IntAct) [PMID 23133559]; DMAP1 (IntAct/BioGRID) [PMID 26186194, 28514442, 33961781]; DNTTIP2 (BioGRID) [PMID 12786946]; ECT2 (BioGRID) [PMID 31586073]; EHMT1 (BioGRID) [PMID 26186194, 33961781]; EHMT2 (IntAct/BioGRID) [PMID 26186194, 28514442, 33961781]; ELK4 (IntAct/BioGRID) [PMID 31980649]; EP400 (IntAct/BioGRID) [PMID 26186194, 28514442, 33961781]; EPC1 (IntAct/BioGRID) [PMID 26186194, 28514442, 33961781]; EPC2 (IntAct/BioGRID) [PMID 26186194, 28514442, 33961781]; GINS3 (IntAct/BioGRID) [PMID 28514442]; GON4L (IntAct/BioGRID) [PMID 26186194, 28514442, 33961781]; H1-6 (IntAct/BioGRID) [PMID 26186194, 28514442, 33961781]; H2AC1 (IntAct/BioGRID) [PMID 22939629, 27992841]; H2AC11 (IntAct/BioGRID) [PMID 26186194, 28514442, 33961781]; H2AC13 (IntAct/BioGRID) [PMID 26186194, 28514442, 33961781]; H2AC15 (IntAct/BioGRID) [PMID 26186194, 28514442, 33961781]; H2AC16 (IntAct/BioGRID) [PMID 26186194, 28514442, 33961781]; H2AC17 (IntAct/BioGRID) [PMID 26186194, 28514442, 33961781]; H2AC20 (BioGRID) [PMID 8598932, 22467210].
H2BC1 interacts with H2AC21 (IntAct/BioGRID) [PMID 26186194, 28514442, 33961781]; H2AC7 (IntAct) [PMID 27992841]; H2AZ1 (IntAct/BioGRID) [PMID 26186194, 28514442, 33961781]; H2BC11 (BioGRID) [PMID 26186194, 33961781]; H2BC13 (IntAct/BioGRID) [PMID 26186194, 28514442, 33961781]; H2BC21 (IntAct/BioGRID) [PMID 30021884]; H3-7 (BioGRID) [PMID 33961781]; H3C1 (IntAct) [PMID 27992841]; H3C10 (IntAct) [PMID 27992841]; H3C11 (IntAct) [PMID 27992841]; H3C12 (IntAct) [PMID 27992841]; H3C2 (IntAct) [PMID 27992841]; H3C3 (IntAct) [PMID 27992841]; H3C4 (IntAct) [PMID 27992841]; H3C6 (IntAct) [PMID 27992841]; H3C7 (IntAct) [PMID 27992841]; H3C8 (IntAct) [PMID 27992841]; H4C1 (IntAct) [PMID 27992841]; H4C11 (IntAct) [PMID 27992841]; H4C12 (IntAct) [PMID 27992841]; H4C13 (IntAct) [PMID 27992841]; H4C14 (IntAct) [PMID 27992841]; H4C15 (IntAct) [PMID 27992841]; H4C16 (IntAct) [PMID 27992841]; H4C2 (IntAct) [PMID 27992841].
H2BC1 interacts with H4C3 (IntAct) [PMID 27992841]; H4C4 (IntAct) [PMID 27992841]; H4C5 (IntAct) [PMID 27992841]; H4C6 (IntAct) [PMID 27992841]; H4C8 (IntAct) [PMID 27992841]; H4C9 (IntAct) [PMID 27992841]; HDAC1 (IntAct/BioGRID) [PMID 24722339, 26186194, 28514442, 33961781]; HDAC2 (IntAct/BioGRID) [PMID 24722339, 28514442, 33961781]; HDAC3 (BioGRID) [PMID 24722339]; HEXIM1 (BioGRID) [PMID 29845934]; HLTF (IntAct/BioGRID) [PMID 26186194, 28514442, 33961781]; HMG20A (IntAct/BioGRID) [PMID 26186194, 28514442, 33961781]; ICAM1 (BioGRID) [PMID 23463506]; IGSF8 (BioGRID) [PMID 23463506]; IKBIP (BioGRID) [PMID 33961781]; ING3 (IntAct/BioGRID) [PMID 26186194, 28514442, 33961781]; IPO9 (IntAct/BioGRID) [PMID 26186194, 28514442, 33961781]; JAZF1 (IntAct/BioGRID) [PMID 28514442, 33961781]; JUN (IntAct) [PMID 25609649]; KAT5 (IntAct/BioGRID) [PMID 26186194, 28514442, 33961781]; KBTBD7 (BioGRID) [PMID 26186194, 33961781]; KIF14 (BioGRID) [PMID 31586073]; KIF20A (BioGRID) [PMID 31586073]; KIF23 (BioGRID) [PMID 31586073]; LARP7 (BioGRID) [PMID 29845934].
H2BC1 interacts with LIG3 (IntAct/BioGRID) [PMID 26186194, 28514442, 33961781]; MACROH2A1 (IntAct/BioGRID) [PMID 26186194, 28514442, 33961781]; MACROH2A2 (IntAct/BioGRID) [PMID 26186194, 28514442, 33961781]; MBTD1 (IntAct/BioGRID) [PMID 26186194, 28514442, 33961781]; MCM2 (IntAct/BioGRID) [PMID 25963833, 26186194, 28514442, 33961781]; MCM4 (IntAct/BioGRID) [PMID 26186194, 28514442, 33961781]; MCM5 (BioGRID) [PMID 25963833]; MCM6 (IntAct/BioGRID) [PMID 26186194, 28514442, 33961781]; MCM7 (IntAct/BioGRID) [PMID 26186194, 28514442, 33961781]; MEAF6 (IntAct/BioGRID) [PMID 26186194, 28514442, 33961781]; MEF2A (IntAct/BioGRID) [PMID 25609649]; MEPCE (BioGRID) [PMID 29845934]; MIER1 (IntAct/BioGRID) [PMID 26186194, 28514442, 33961781]; MIER3 (IntAct/BioGRID) [PMID 26186194, 28514442, 33961781]; MMS22L (IntAct/BioGRID) [PMID 26186194, 28514442, 33961781]; MORF4L1 (IntAct/BioGRID) [PMID 26186194, 28514442, 33961781]; MORF4L2 (BioGRID) [PMID 26186194, 33961781]; MRGBP (IntAct/BioGRID) [PMID 26186194, 28514442, 33961781]; NAP1L1 (IntAct/BioGRID) [PMID 26186194, 28514442, 33961781]; NAP1L4 (IntAct/BioGRID) [PMID 28514442, 33961781]; NFATC1 (IntAct/BioGRID) [PMID 25609649]; NFKB1 (IntAct) [PMID 25609649]; PARP1 (IntAct/BioGRID) [PMID 20525793, 26186194, 28514442]; PARP2 (IntAct/BioGRID) [PMID 26186194, 28514442, 33961781]; PDHA1 (IntAct/BioGRID) [PMID 29128334].
H2BC1 interacts with PELP1 (BioGRID) [PMID 26186194]; PHF14 (IntAct/BioGRID) [PMID 26186194, 28514442, 33961781]; PPM1G (IntAct/BioGRID) [PMID 26186194, 28514442, 33961781]; PRC1 (BioGRID) [PMID 31586073]; PRKACB (BioGRID) [PMID 34244791]; PSMD14 (BioGRID) [PMID 30745168]; RBM39 (BioGRID) [PMID 28302793]; RECQL4 (BioGRID) [PMID 29229926]; RMND5A (IntAct) [PMID 28514442]; RUVBL1 (IntAct/BioGRID) [PMID 26186194, 26344197, 28514442, 33961781]; RUVBL2 (IntAct/BioGRID) [PMID 26186194, 28514442, 33961781]; SENP3 (BioGRID) [PMID 26186194, 33961781]; SET (BioGRID) [PMID 19358706]; SFMBT1 (IntAct) [PMID 17599839]; SRCAP (IntAct/BioGRID) [PMID 26186194, 28514442, 33961781]; SSRP1 (IntAct/BioGRID) [PMID 26186194, 26344197, 28514442, 33961781]; SUPT16H (IntAct/BioGRID) [PMID 26186194, 26344197, 28514442, 33961781]; SUZ12 (BioGRID) [PMID 24457600]; TCF20 (IntAct/BioGRID) [PMID 26186194, 28514442, 33961781]; TEX10 (IntAct/BioGRID) [PMID 26186194, 28514442, 33961781]; TONSL (IntAct/BioGRID) [PMID 26186194, 28514442, 33961781]; TRIM41 (IntAct/BioGRID) [PMID 26186194, 28514442, 33961781]; TRIM67 (BioGRID) [PMID 36215168]; TRRAP (IntAct/BioGRID) [PMID 26186194, 28514442, 33961781]; UBE2O (IntAct/BioGRID) [PMID 26186194, 28514442, 33961781].
H2BC1 interacts with USP44 (BioGRID) [PMID 27880911]; VPS72 (IntAct/BioGRID) [PMID 26186194, 28514442, 33961781]; XPC (IntAct/BioGRID) [PMID 26186194, 28514442, 33961781]; XRCC1 (IntAct/BioGRID) [PMID 26186194, 28514442]; YEATS4 (IntAct/BioGRID) [PMID 26186194, 28514442, 33961781]; ZNHIT1 (IntAct/BioGRID) [PMID 26186194, 28514442, 33961781].